Organism: Mus musculus
Source: Alliance of Genome Resources disease annotations
Evidence codes: IEA electronic annotation

Associated genes (1):
- Cfap54 (cilia and flagella associated protein 54): implicated via orthology, IEA based on CFAP54 (Hsa)

Disease: primary ciliary dyskinesia 54
A primary ciliary dyskinesia characterized by a mild respiratory phenotype including rhinitis, sinusitis, asthma, and bronchiectasis that has material basis in compound heterozygous mutation in the CFAP54 gene on chromosome 12q23. Some abnormalities of spermatozoa have been reported, but their effect on male fertility is unclear.
Identifier: DOID:0070767
Synonyms: CILD54
Parent terms: is a autosomal recessive disease; is a primary ciliary dyskinesia
